Organism: Xenopus tropicalis
Source: Gene Ontology annotations
Aspect: biological process
Evidence codes: IBA biological aspect of ancestor

Genes annotated directly (1):
- park7 (parkinson protein 7): involved in, IBA

GO term: glyoxal metabolic process
The chemical reactions and pathways involving glyoxal.
Identifier: GO:1903189
Synonyms: glyoxal metabolism
Parent terms: is a aldehyde metabolic process
